Organism: Homo sapiens
Source: Harmonizome dataset NURSA Protein Complexes
Set type: protein complex
Association: protein-protein complex associations by identification of protein in complex recovered using IP-MS
Measurement: protein complex by immuno-precipitation followed by mass spectrometry

Genes (268):
RPL21, RPS24, RPLP0, ACTC1, RPL15, RPS19, TUBB, MKI67, ENY2, RPS14, DONSON, VIM, ALYREF, ANXA2, UBE2N, HSPA1L, DCD, CARD14, HSPA6, YWHAE, POLR1G, TCOF1, TPR, CHTOP, RPL37A,
DDX39A, PPP1R8, SNRPE, RPL27, NUCLEOLIN, UBA1, PPIA, AHCY, SNRPD3, ELOC, RPL11, NPM1, CREB1, TPI1, THOC7, FLNA, NOP10, INO80, SRSF7, TUBA3E, HNRNPD, EEF1A2, ARID1A, AGO2, EIF4A3,
HNRNPA1, RPS2, RBM39, PRDX1, SNRPG, KIF23, DHX9, POLR1A, FUBP1, XRCC6, EEF1A1, RPL30, TARDBP, RPS27A, BCL7C, EFTUD2, HNRNPAB, NAT10, GOLGA4, ALDOA, PDHX, HIRA, THOC1, ACTN3, THOC6,
HSPA9, NDRG1, EEF1D, HSPA5, HSPA8, HNRNPC, MATR3, ENO1, RPL10, HSP90B1, POLR1E, DBT, PRDX6, PFKL, LMNA, RPS13, SART1, HSPB1, TRIM28, RPL8, EIF4A2, NFRKB, GTF3C2, NUDT21, THOC5,
DPF2, RFC4, RAN, RPL22, CSTA, ELOB, NACA, RPL4, CIZ1, RPS16, RBM25, YWHAB, SARNP, YWHAG, PRDX2, TOP2B, SNRNP200, PGK1, RPL19, DLD, PKP1, ACTL6A, ACTB, RECQL, SMARCB1,
FASN, THBS1, SENP5, PPP1CB, TUBB4B, PRPF19, SNRPD2, ELOA, RPS6, HSP90AB1, CPSF6, HSPA1B, H2AC8, DDX50, CEP170, RPL10A, PCNA, DLAT, PCMT1, BRD7, RBMXL1, RPS7, THOC2, RPL7A, SMARCC2,
PARP1, GPI, KHSRP, EXOSC4, PLCB3, OGDH, UBN1, CLTC, KPNB1, PRKDC, PLOD3, PSMB3, GAR1, SF1, LDHB, S100P, SRP14, LARS1, TBL1Y, PDHB, SF3B1, HNRNPM, PCBP1, POLR1B, MDC1,
TP53BP1, ARID2, TUBAL3, SNRPA1, SMARCD2, DDX21, RPS18, NUMA1, RPL29, H2BC10, HNRNPU, PKM, PBXIP1, EXOSC10, H1-10, TOP1, H1-3, CDC5L, TOP2A, RPS8, POLR1C, DHX15, DDB1, NHP2, PDHA1,
RPL23, NOP56, SMARCA2, EXOSC2, LDHA, TUBA1B, RPLP2, GAPDH, HSP90AA1, SMARCC1, PRPF8, RPL13, MTREX, SNRPA, RFC3, ARHGAP5, SRRT, TXN, SMARCD3, RIF1, PFN1, TKT, INO80E, DEK, DPF3,
DDX5, RCN1, RPS23, RPL27A, RPS3, HNRNPUL1, HNRNPK, RPL7, SNRPD1, ANXA1, DSP, U2AF2, MARS1, SMARCE1, PEBP1, RPL18, AHNAK, SMARCA4, HCFC1, RPL3, HNRNPA2B1, SET, RUVBL2, DKC1, SOD1,
RPSA, PBRM1, MED9, RPLP1, EPRS1, YBX1, PFKP, DLST, PGAM1, CCT5, OGDHL, RPL31, H4C16, RUVBL1, HRNR, PCBP2, ACTR5, RPS15A

Set: BL6228 (PBXIP1)
